# Huwe1

Organism: Mus musculus
Source: miEAA, NPInter mature

microRNAs (3):
- mmu-miR-1981-5p
- mmu-miR-24-2-5p
- mmu-miR-1971
